breath tests
Homo sapiens, Harmonizome dataset GAD Gene-Disease Associations

disease cluster belonging to disease group other (Genetic Association Database)

Set type: disease
Association: gene-disease associations curated from genetic association studies
Measurement: genetic association by data aggregation from genome-wide association and other genetic association studies

Genes (69):
- CNTNAP2 (contactin associated protein 2)
- ALDH1A1 (aldehyde dehydrogenase 1 family member A1)
- CASP6 (caspase 6)
- PON1 (paraoxonase 1)
- ZNF568 (zinc finger protein 568)
- GRIN2A (glutamate ionotropic receptor NMDA type subunit 2A)
- THBS4 (thrombospondin 4)
- ABCC4 (ATP binding cassette subfamily C member 4 (PEL blood group))
- CRYBG2 (crystallin beta-gamma domain containing 2)
- SLC25A32 (solute carrier family 25 member 32)
- FGD3 (FYVE, RhoGEF and PH domain containing 3)
- GCK (glucokinase)
- KCNH3 (potassium voltage-gated channel subfamily H member 3)
- LDLRAD3 (low density lipoprotein receptor class A domain containing 3)
- KLHL22 (kelch like family member 22)
- BORCS5 (BLOC-1 related complex subunit 5)
- JAKMIP1 (janus kinase and microtubule interacting protein 1)
- MUSK (muscle associated receptor tyrosine kinase)
- CTHRC1 (collagen triple helix repeat containing 1)
- MYOM1 (myomesin 1)
- PTPRD (protein tyrosine phosphatase receptor type D)
- CTSC (cathepsin C)
- TADA2A (transcriptional adaptor 2A)
- TRIO (trio Rho guanine nucleotide exchange factor)
- MTCL1 (microtubule crosslinking factor 1)
- MAP9 (microtubule associated protein 9)
- FRMD4A (FERM domain containing 4A)
- EPHB1 (EPH receptor B1)
- NR2C2 (nuclear receptor subfamily 2 group C member 2)
- NRAP (nebulin related anchoring protein)
- PRKDC (protein kinase, DNA-activated, catalytic subunit)
- FOXN3 (forkhead box N3)
- NTM (neurotrimin)
- BEND7 (BEN domain containing 7)
- PRDM1 (PR/SET domain 1)
- TMEM178A (transmembrane protein 178A)
- PDGFD (platelet derived growth factor D)
- COP1 (COP1 E3 ubiquitin ligase)
- ADARB2 (adenosine deaminase RNA specific B2 (inactive))
- TMBIM6 (transmembrane BAX inhibitor motif containing 6)
- PRPF40B (pre-mRNA processing factor 40B)
- COL6A5 (collagen type VI alpha 5 chain)
- IARS1 (isoleucyl-tRNA synthetase 1)
- ABLIM1 (actin binding LIM protein 1)
- ZNF829 (zinc finger protein 829)
- CLCN1 (chloride voltage-gated channel 1)
- GATA2 (GATA binding protein 2)
- CFAP61 (cilia and flagella associated protein 61)
- KCNIP4 (potassium voltage-gated channel interacting protein 4)
- SMYD5 (SMYD family member 5)
- NRG3 (neuregulin 3)
- FMNL3 (formin like 3)
- PRDM16 (PR/SET domain 16)
- PALD1 (phosphatase domain containing paladin 1)
- SAMD4A (sterile alpha motif domain containing 4A)
- CCT7 (chaperonin containing TCP1 subunit 7)
- NRXN1 (neurexin 1)
- CRNKL1 (crooked neck pre-mRNA splicing factor 1)
- C8orf34 (chromosome 8 open reading frame 34)
- DCAF13 (DDB1 and CUL4 associated factor 13)
- ABCG1 (ATP binding cassette subfamily G member 1)
- ECM2 (extracellular matrix protein 2)
- CENPP (centromere protein P)
- UGCG (UDP-glucose ceramide glucosyltransferase)
- MCUB (mitochondrial calcium uniporter dominant negative subunit beta)
- PLEKHD1 (pleckstrin homology and coiled-coil domain containing D1)
- SMARCA2 (SWI/SNF related BAF chromatin remodeling complex subunit ATPase 2)
- SEMA5A (semaphorin 5A)
- CHST8 (carbohydrate sulfotransferase 8)
